Organism: Homo sapiens
Source: Harmonizome dataset Pathway Commons Protein-Protein Interactions
Set type: interacting protein
Association: protein-protein associations from low-throughput or high-throughput protein-protein interaction data
Measurement: association by data aggregation

Genes (1095):
AASDHPPT, ABR, ACACA, ACACB, ACAD11, ACAP2, ACIN1, ACOT11, ACTB, ACTN1, ACTN3, ACTN4, ACTR3, ADAM10, ADRM1, AFF4, AGK, AHCTF1, AHCYL2, AHNAK, AIDA, AKAP11, AKAP8, AKAP9, AKT1S1,
ALB, ALKBH2, ANAPC1, ANAPC2, ANAPC5, ANAPC7, ANKFY1, ANKHD1, ANKRD11, ANKRD17, ANXA1, ANXA11, ANXA2, ANXA3, ANXA4, ANXA5, ANXA6, ANXA7, ANXA9, AP1G1, AP1M2, AP2A1, AP2B1, AP3D1, AP5Z1,
ARAP1, ARCN1, ARF1, ARF4, ARG1, ARHGAP35, ARHGAP8, ARHGEF10L, ARL1, ARL2, ARL6IP1, ARL8A, ARPC2, ASAH1, ASB2, ASCL2, ASF1B, ASH2L, ASPSCR1, ASXL1, ASXL2, ATG2A, ATG5, ATG7, ATM,
ATP6V0C, ATP6V0D1, ATP6V1A, ATP6V1B2, ATP6V1C1, ATP6V1C2, ATP6V1D, ATP6V1E1, ATP6V1G1, ATP6V1H, ATXN2L, AZGP1, BACC1, BAG2, BAP1, BAZ1A, BAZ1B, BCAP29, BCAP31, BCCIP, BET1, BICD1, BIN1, BLMH, BLOC1S5,
BLOC1S6, BPTF, BRD8, C11orf58, C1QBP, CAB39, CACYBP, CAD, CADPS2, CALM1, CALR, CANX, CAPZA1, CAPZB, CARM1, CASK, CASP14, CAT, CBX1, CBX3, CCAR1, CCDC106, CCDC50, CCNC, CCND1,
CCT2, CCT3, CCT4, CCT5, CCT6A, CCT7, CCT8, CDC16, CDC23, CDC42, CDC42BPB, CDC5L, CDCA4, CDIPT, CDK1, CDK19, CDK2, CDK4, CDK5, CDK8, CENPV, CFL1, CGN, CHD3, CHD4,
CHD8, CHD9, CHEK1, CHM, CHMP1A, CHMP1B, CHMP2A, CHMP5, CHP1, CISD2, CKAP5, CLASP2, CLCF1, CLP1, CLTA, CLTC, CMSS1, CNN1, CNN2, CNN3, CNPY3, COG3, COG4, COMMD3, COPB1,
COPB2, COPE, COPG1, COPG2, COPZ1, CPNE1, CPNE3, CPNE7, CPSF6, CPT1A, CREB3, CREBZF, CSNK1A1, CSNK2A1, CSNK2A2, CSNK2B, CSTA, CTNNB1, CTNND1, CTTN, CUL3, CWC15, CWC27, CXXC1, DAZAP1,
DCD, DCTN2, DCTN3, DDB1, DDX17, DDX20, DDX21, DDX24, DDX31, DDX39A, DDX39B, DDX3X, DDX41, DDX50, DDX52, DDX6, DEPDC7, DGKK, DGKQ, DIAPH1, DIDO1, DLGAP4, DMWD, DNAJA1, DNAJC9,
DNALI1, DNM2, DNMBP, DNTTIP1, DOCK1, DOCK5, DOCK6, DPY30, DSG1, DSP, DST, DUSP3, DYNC1H1, DYNC1I2, DYNC1LI2, E2F1, E2F3, E2F4, E2F6, ECH1, ECSIT, EDC4, EED, EEF1A1, EEF1A2,
EEF1B2, EEF1D, EFTUD2, EGFR, EGR2, EHD1, EHD4, EIF2B1, EIF2B2, EIF2B3, EIF2B4, EIF2B5, EIF2D, EIF4A1, ELAVL1, ELL2, ELMO3, EPB41L2, EPB41L3, EPB41L5, EPHA2, EPS8, EPS8L2, EPS8L3, ERGIC1,
ERGIC3, ERLIN1, ERLIN2, ESR1, ESR2, EXOC1, EXOC2, EXOC3, EXOC4, EXOC5, EXOC6, EXOC7, EXOC8, FAM120A, FARSB, FBL, FGD4, FIP1L1, FKBP5, FLG, FLNB, FLNC, FLOT1, FMR1, FNBP1L,
FOXK1, FOXK2, FOXO3, FRMPD3, FTO, FTSJ3, GAA, GABPA, GABPB1, GBF1, GCN1, GDI2, GFAP, GFM1, GFM2, GIGYF1, GIGYF2, GLYR1, GMNN, GNA11, GNAI1, GNAI2, GNAI3, GNAS, GNB1,
GNB3, GNL2, GNL3, GNPAT, GOLGA3, GOLGA4, GOLIM4, GOLPH3, GOPC, GOSR1, GOSR2, GPATCH4, GPHN, GPN3, GPRC5A, GRB2, GRIPAP1, GRPEL1, GSK3B, GSN, GSPT1, GTF3C1, GTF3C4, GTF3C5, GTPBP4,
GYS1, H1-2, H1-4, H4C6, HAT1, HCFC1R1, HCFC2, HDAC1, HDAC2, HDAC5, HDAC6, HEATR4, HGS, HLA-C, HMGXB4, HNRNPA2B1, HNRNPF, HNRNPH1, HNRNPK, HNRNPL, HNRNPM, HNRNPU, HOOK1, HOXB9, HOXC9,
HP1BP3, HR, HSP90AA1, HSPA1B, HSPA1L, HSPA4, HSPA5, HSPA6, HSPA8, HSPA9, HSPD1, HTATSF1, HTT, ILKAP, INO80C, IPCEF1, IPO4, IPO5, IQGAP1, IQGAP2, IQGAP3, IRF1, IRF2, IRF2BP1, IRF2BP2,
IRF2BPL, IRS4, IST1, JAK1, JUN, JUP, KANSL1, KANSL2, KANSL3, KAT8, KATNAL2, KBTBD6, KDM1B, KEAP1, KHDRBS1, KHSRP, KIF1A, KIF20B, KIF2A, KIF4A, KIF5B, KIFC1, KLC1, KLC2, KLC4,
KLHL23, KLHL9, KMT2A, KMT2B, KMT2C, KMT2D, KMT2E, KPNA2, KPNB1, KRI1, KRT1, KRT10, KRT14, KRT16, KRT2, KRT31, KRT32, KRT33B, KRT5, KRT6A, KRT6B, KRT77, KRT78, KRT81, KRT85,
KRT9, LAD1, LAMP1, LARP1, LARP7, LAS1L, LGMN, LGR5, LIN7C, LMNA, LMO7, LONP1, LRCH4, LRP10, LRRC1, LRRC59, LSM12, LUC7L3, LYAR, MAD2L1, MAP1B, MAP2K3, MAP2K4, MAP3K7, MAP7,
MAPK1, MAPK14, MAPK3, MAPK7, MAPK8, MAPK8IP3, MAPKAPK3, MAPRE1, MARK2, MATR3, MCCC1, MCCC2, MCM2, MCM5, MCRS1, MED1, MED10, MED11, MED12, MED13, MED13L, MED14, MED15, MED16, MED17,
MED18, MED19, MED20, MED21, MED22, MED23, MED24, MED25, MED26, MED27, MED28, MED29, MED30, MED31, MED4, MED6, MED7, MED8, MED9, MEN1, MEPCE, MGA, MICU1, MIDEAS, MKI67,
MOSPD2, MRPL12, MRPL15, MRPL41, MRPL44, MRPL45, MRPL58, MRPL9, MRPS11, MRPS15, MRPS16, MRPS2, MRPS21, MRPS22, MRPS27, MRPS31, MRPS5, MRPS9, MSL1, MSL2, MSL3, MTA2, MTOR, MTREX, MVP,
MYBBP1A, MYH9, MYL6, MYLK2, MYO1C, MYO3B, MYO7B, MYOF, NAPG, NAT10, NBPF8, NCAPG, NCBP1, NCOA3, NCOA6, NFE2L1, NIBAN2, NME2, NOC4L, NOL8, NOLC1, NONO, NOP56, NOP58, NOTCH1,
NPM1, NR2C1, NRAS, NRBP1, NRDC, NRIP1, NSF, NSMCE3, NUDC, NUDCD3, NUFIP2, NUMA1, NUP188, NUP205, NUP50, NUP93, OGT, OSBP, OSBPL10, PABPC1, PABPC1L, PABPC3, PABPC5, PARK7, PARP1,
PBRM1, PC, PCCA, PCCB, PCMT1, PDCD2, PDCD2L, PDCD4, PDCD6, PDCD6IP, PDS5A, PDS5B, PELP1, PES1, PEX5, PGAM5, PHB1, PHB2, PHF20, PHF20L1, PHF8, PIK3C2B, PIK3R1, PIK3R4, PIN1,
PITPNA, PITPNB, PKN2, PKN3, PKP3, PLA2G4A, PLA2G4B, PLEC, PLEK2, PLEKHA2, PLEKHA5, PLEKHA7, PLEKHF2, PLEKHG3, PLEKHH1, PLIN3, PLS1, PLS3, PNN, POLR2A, POLR2B, POLR2C, POLR2D, POLR2E, POLR2F,
POLR2G, POLR2H, POLR2I, POLR2J, POLR2L, POU2F1, PPARGC1A, PPARGC1B, PPIG, PPM1A, PPM1G, PPP1CA, PPP1CB, PPP1CC, PPP1R7, PPP1R9B, PPP2CA, PPP2CB, PPP2R1A, PPP2R1B, PPP2R2B, PPP2R2C, PPP2R2D, PPP3CA, PPP3CB,
PPP4C, PPP4R3A, PPP5C, PRAF2, PRDX1, PRDX3, PRDX4, PREPL, PRKAB1, PRKAG1, PRKAR2A, PRKCD, PRKDC, PRKRA, PROSER2, PRP4K, PRPF3, PRPF31, PRPF40A, PRPH, PRRC2C, PRSS1, PSD4, PSEN1, PSIP1,
PSMA6, PSMD1, PSME3, PSME3IP1, PTBP1, PTCD3, PTK2, PTK2B, PTP4A1, PTPN1, QRICH2, R3HCC1, RAB10, RAB11B, RAB13, RAB14, RAB17, RAB18, RAB19, RAB1A, RAB21, RAB23, RAB2A, RAB33B, RAB35,
RAB3GAP1, RAB43, RAB5A, RAB5B, RAB5C, RAB6A, RAB7A, RAB8A, RAB9A, RABAC1, RABEP1, RABL3, RABL6, RAC1, RACGAP1, RACK1, RAD50, RAD54L2, RADX, RALA, RALB, RALY, RAN, RANBP1, RANBP17,
RANGAP1, RAP1A, RAP1GDS1, RAP2B, RAPGEF4, RASL11A, RBBP4, RBBP5, RBBP7, RBM10, RBM14, RBM25, RBM39, RBM43, RBM47, RBM7, RBMXL1, RBMXL2, RBX1, RECQL4, RHEB, RHOA, RHOT1, RHOT2, RIF1,
RIMS1, RINT1, RMDN3, RMND1, RNF138, RNF2, RNH1, RNPS1, RPA1, RPA2, RPA3, RPAP2, RPF2, RPL11, RPL12, RPL13AP3, RPL14, RPL17, RPL18A, RPL19, RPL21, RPL23, RPL23A, RPL24, RPL26,
RPL29, RPL30, RPL32, RPL36, RPL36AL, RPL3L, RPL4, RPL6, RPL7, RPL7A, RPLP0, RPLP1, RPLP2, RPS11, RPS13, RPS14, RPS16, RPS18, RPS23, RPS24, RPS25, RPS26, RPS27, RPS27L, RPS3,
RPS4X, RPS4Y1, RPS6, RPS6KA5, RPS7, RPS8, RPS9, RRAS2, RRBP1, RRP12, RSF1, RSL1D1, RSU1, RTCB, RTN3, RUVBL1, RUVBL2, S100A7, S100A8, S100A9, SACM1L, SAP30, SAR1A, SART1, SATB2,
SCAMP1, SCAMP2, SCAMP3, SCARB2, SCFD1, SCFD2, SCN1A, SCP2, SCRIB, SDE2, SDF4, SEC22B, SEC23A, SEC31A, SEC61A1, SEC61B, SEC63, SEL1L, SENP3, SEPTIN10, SEPTIN11, SEPTIN14, SEPTIN2, SEPTIN7, SEPTIN8,
SEPTIN9, SERBP1, SERTAD4, SETD1A, SETD7, SF3A1, SF3B3, SFT2D3, SGK3, SGO2, SHB, SIGMAR1, SIK2, SIN3A, SIN3B, SIPA1L2, SIRT1, SIRT7, SKA1, SKA2, SKA3, SKP1, SLC25A33, SLC30A9, SLC5A3,
SLC7A6, SLX1B, SLX4, SMAD2, SMAD4, SMARCA1, SMARCA5, SMARCC2, SMC1A, SMC2, SMC3, SMC4, SMN2, SMTN, SNAP23, SND1, SNF8, SNPH, SNRNP70, SNRPB, SNRPD1, SNRPN, SNX1, SNX12, SNX13,
SNX14, SNX2, SNX3, SNX4, SNX5, SORT1, SP1, SPECC1L, SPRR1B, SPTBN1, SRSF2, SRSF3, SRSF5, SSBP1, SSR1, STAG1, STAM, STAMBPL1, STARD10, STARD5, STAT1, STAT3, STEAP3, STOML2, STX12,
STX16, STX17, STX18, STX3, STX4, STX5, STXBP2, STXBP3, SUDS3, SUGP2, SUMO2, SWAP70, SYK, SYNE2, SYNGAP1, SYNJ2BP, TAF1, TAF15, TAF4, TAF6, TAF7, TAF9, TAGLN2, TAP1, TAP2,
TARDBP, TBC1D4, TCOF1, TCP1, TEC, TET2, TET3, TEX10, TFRC, TGM3, THAP1, THAP11, THAP3, THAP7, THOC6, TIMCC, TJP1, TJP2, TK1, TLN1, TLN2, TM9SF1, TMED10, TMPO, TNFAIP8,
TOGARAM1, TOM1, TP53BP2, TPX2, TRAF3, TRAPPC3, TRAPPC4, TRIM24, TRIM28, TRMT2A, TRRAP, TTLL12, TTN, TUBA1B, TUBB, TUBB4B, TUFM, TXLNA, TXLNG, U2AF2, U2SURP, UBA5, UBA52, UBC, UBE2O,
UBR5, UBTF, UCHL3, UHRF1, ULK3, UNC93B1, URGCP, USE1, USF1, USH1C, USP53, USP8, USP9X, UTP18, VAC14, VAMP3, VAMP7, VAMP8, VAPA, VAPB, VASP, VAV2, VIM, VIPAS39, VPS16,
VPS18, VPS25, VPS26A, VPS28, VPS29, VPS33A, VPS33B, VPS35, VPS36, VPS37B, VPS4A, VPS4B, VPS51, VTA1, VTI1A, WASF2, WASHC2A, WASL, WDR18, WDR5, WDR62, WDR77, WDR82, XPO4, XPO7,
XPOT, YAE1, YBX1, YEATS2, YWHAE, YY1, ZBTB17, ZBTB9, ZC3HAV1, ZCCHC10, ZCCHC8, ZFPL1, ZFYVE1, ZNF281, ZNF282, ZNF335, ZNF462, ZW10, ZWILCH, ZWINT

Set: HCFC1
host cell factor C1. This gene is a member of the host cell factor family and encodes a protein with five Kelch repeats, a fibronectin-like motif, and six HCF repeats, each of which contains a highly specific cleavage signal. This nuclear coactivator is proteolytically cleaved at one of the six possible sites, resulting in the creation of an N-terminal chain and the corresponding C-terminal chain. The final form of this protein consists of noncovalently bound N- and C-terminal chains. The protein is involved in control of the cell cycle and transcriptional regulation during herpes simplex virus infection. Alternatively spliced variants which encode different protein isoforms have been described; however, not all variants have been fully characterized. [provided by RefSeq, Jul 2008] (NCBI Entrez Gene Database, 3054)
Link: http://www.ncbi.nlm.nih.gov/gene/3054
